Organism: Homo sapiens
Source: miEAA, NPInter mature

microRNAs (94):
hsa-miR-148b-3p, hsa-miR-373-3p, hsa-miR-27a-3p, hsa-miR-130a-3p, hsa-miR-301a-3p, hsa-miR-148a-3p, hsa-miR-573, hsa-miR-3161, hsa-miR-1260a, hsa-miR-519a-3p, hsa-miR-2113, hsa-miR-3065-3p, hsa-miR-548s, hsa-miR-33a-3p, hsa-miR-1260b, hsa-miR-4328, hsa-miR-548k, hsa-miR-488-3p, hsa-miR-10b-3p, hsa-miR-7-2-3p, hsa-miR-19a-3p, hsa-miR-1226-3p, hsa-miR-3154, hsa-miR-548m, hsa-miR-1303,
hsa-miR-532-3p, hsa-miR-485-3p, hsa-miR-3121-3p, hsa-miR-329-3p, hsa-miR-301b-3p, hsa-miR-144-3p, hsa-miR-1825, hsa-miR-4276, hsa-miR-211-5p, hsa-miR-4295, hsa-miR-369-3p, hsa-miR-586, hsa-miR-130b-3p, hsa-miR-664a-3p, hsa-miR-10a-3p, hsa-miR-1911-3p, hsa-miR-4282, hsa-miR-588, hsa-miR-3666, hsa-miR-27b-3p, hsa-miR-4319, hsa-miR-651-5p, hsa-miR-454-3p, hsa-miR-495-3p, hsa-miR-382-3p,
hsa-miR-299-3p, hsa-miR-504-5p, hsa-miR-204-5p, hsa-miR-125a-3p, hsa-miR-1264, hsa-miR-19b-1-5p, hsa-miR-629-3p, hsa-miR-128-3p, hsa-miR-33b-3p, hsa-miR-519c-3p, hsa-miR-7-1-3p, hsa-miR-561-3p, hsa-miR-3187-3p, hsa-miR-758-3p, hsa-miR-484, hsa-miR-153-3p, hsa-miR-106a-3p, hsa-miR-491-3p, hsa-miR-411-3p, hsa-miR-338-3p, hsa-miR-922, hsa-miR-190a-5p, hsa-miR-520d-3p, hsa-miR-3166, hsa-miR-3163,
hsa-miR-499a-3p, hsa-miR-190b-5p, hsa-miR-924, hsa-miR-1912-3p, hsa-miR-152-3p, hsa-miR-3164, hsa-miR-589-3p, hsa-miR-655-3p, hsa-miR-548d-3p, hsa-miR-362-3p, hsa-miR-101-3p, hsa-miR-137-3p, hsa-miR-3129-5p, hsa-miR-125b-1-3p, hsa-miR-519b-3p, hsa-miR-575, hsa-miR-324-3p, hsa-miR-3185, hsa-miR-513a-3p

microRNA set: TMEM9B
